Smooth muscle cell, Choroid
Homo sapiens, CellMarker 2.0

Cell Ontology: CL:0000192
Papers: Single-cell transcriptomics of the human retinal pigment epithelium and choroid in health and macular degeneration. Proceedings of the National Academy of Sciences of the United States of America 2019 (PMID 31712411)
Tissue: Choroid
Condition: normal

Marker genes (1):
- RGS5 (regulator of G protein signaling 5): experiment (PMID 31712411)
